Organism: Xenopus tropicalis
Source: Alliance of Genome Resources disease annotations
Evidence codes: IEA electronic annotation

Associated genes (2):
- phka1 (phosphorylase kinase, alpha 1 (muscle)): implicated via orthology, IEA based on PHKA1 (Hsa), Phka1 (Mmu)
- phka2l (phosphorylase b kinase regulatory subunit alpha, skeletal muscle isoform-like): implicated via orthology, IEA based on PHKA1 (Hsa), Phka1 (Mmu)

Disease: glycogen storage disease IXD
A glycogen storage disease IX that is characterized by X-linked inheritance of variable exercise-induced muscle weakness or stiffness that has material basis in mutation in the PHKA1 gene on chromosome Xq13.
Identifier: DOID:0111040
Synonyms: glycogenosis due to muscle phosphorylase kinase deficiency; glycogenosis type 9D; glycogenosis type 9E; glycogenosis type IXd; glycogenosis type IXe; glycogen storage disease due to muscle phosphorylase kinase deficiency
Parent terms: is a glycogen storage disease IX; is a X-linked recessive disease
